# nitrite reductase [NAD(P)H] activity

Organism: Pseudomonas aeruginosa PAO1
Source: Gene Ontology annotations
Aspect: molecular function
Evidence codes: IEA electronic annotation

Catalysis of the reaction: NH4+ + 3 NAD(P)+ + 2 H2O = nitrite + 3 NAD(P)H + 5 H+.

Genes annotated directly (1):
- nirD (assimilatory nitrite reductase small subunit): enables, IEA

Identifier: GO:0008942
Parent terms: is a oxidoreductase activity, acting on other nitrogenous compounds as donors, with NAD or NADP as acceptor; is a nitrite reductase activity
